# NLRP1 inflammasome complex

Organism: Bos taurus
Source: Gene Ontology annotations
Aspect: cellular component
Evidence codes: IBA biological aspect of ancestor; IEA electronic annotation

An inflammasome complex that consists of two components, NLRP1 (NALP1) and caspase-1 or caspase-5. The exact mechanisms of NLRP1 activation remain obscure, but potassium ion efflux appears to be essential.

Genes annotated directly (3):
- NLRP1 (NLR family pyrin domain containing 1): part of, IEA
- CASP4 (caspase 4, apoptosis-related cysteine peptidase): part of, IBA
- PYCARD (PYD and CARD domain containing): part of, IEA

Identifier: GO:0072558
Synonyms: NALP1 inflammasome complex
Parent terms: is a canonical inflammasome complex
